# regulation of cellular response to growth factor stimulus

Organism: Bos taurus
Source: Gene Ontology annotations
Aspect: biological process
Evidence codes: IEA electronic annotation

Any process that modulates the rate, frequency, or extent of a change in state or activity of a cell (in terms of movement, secretion, enzyme production, gene expression, etc.) as a result of a growth factor stimulus.

Genes annotated directly (1):
- INTS9 (integrator complex subunit 9): involved in, IEA

Further genes annotated to more specific terms (145):
A0A3Q1MWG2 ACVRL1 ADAM17 ADAMTS12 ADAMTS3 ADAMTSL2 ADGRG1 ADISSP ANGPT1 APLN ARK2C ASPN ATP2B4 BAMBI BCL9L BMP4 CADM4 CCBE1 CD109 CD63 CDH5 CDKN1C CDKN2B CER1 CHRD
CHRDL1 CIDEA CILP CITED2 CRB2 CREB3L1 CREBBP CYFIP1 CYFIP2 DAB2IP DLL1 DSTYK ELAPOR2 EMILIN1 ENG EP300 ERFE FBN2 FBXL15 FERMT1 FGF1 FGF16 FGF18 FGF2 FGF4
FKBP8 FLCN FST FSTL3 G5E5G7 GDF15 GDF2 GDF5 GIPC1 GPC1 GRB10 GREM1 HIF1AN HIPK2 HRG HSP90AB1 HTRA3 IL17RD IL4 ILK ITGA5 KCP KDR LATS1 LATS2
LDLRAD4 LEMD3 LRG1 LRIT3 LRP2 MMRN2 MT3 MYOCD NBL1 NEDD4 NGLY1 NOG NOTCH1 NRP1 NRROS PDPK1 PIK3CB PMEPA1 PPP1R8 PRDM16 PRKCB PRKD2 PROX1 PTPN1 SDCBP
SHISA2 SIRT1 SKI SKIL SKOR1 SKOR2 SMAD2 SMAD7 SMOC2 SMURF1 SNW1 SORL1 SOST SOSTDC1 SPART SPRED1 SPRED2 SPRED3 SPRY1 SPRY2 SPRY4 STK11 STRAP SULF1 SULF2
TGFB1I1 THBS1 TMEM108 TMEM204 TMEM53 TRIM33 TSC22D1 TWSG1 UBE2O USP15 VASN VEPH1 VWC2 WFIKKN2 WNT1 ZDHHC17 ZEB2 ZNF423 ZNF451 ZNF703

Identifier: GO:0090287
Parent terms: is a regulation of response to stimulus
Regulates: regulates cellular response to growth factor stimulus
Child terms with annotated genes: regulation of BMP signaling pathway (47); regulation of vascular endothelial growth factor receptor signaling pathway (14); regulation of fibroblast growth factor receptor signaling pathway (16); regulation of neurotrophin TRK receptor signaling pathway (4); negative regulation of cellular response to growth factor stimulus (50); regulation of cellular response to vascular endothelial growth factor stimulus (19); regulation of cellular response to transforming growth factor beta stimulus (63); regulation of cell chemotaxis to fibroblast growth factor (5); regulation of cellular response to hepatocyte growth factor stimulus (1)
